Highly expressed in Monocyte
Mus musculus, miEAA, Cellular miRNAome Highly expressed mature

microRNAs (11):
mmu-miR-21a-5p, mmu-miR-423-5p, mmu-miR-16-5p, mmu-let-7c-5p, mmu-miR-26a-5p, mmu-miR-181a-5p, mmu-miR-423-3p, mmu-miR-22-3p, mmu-let-7f-5p, mmu-miR-92a-3p, mmu-miR-191-5p
